Organism: Rattus norvegicus
Source: Rat Genome Database disease ontology annotations
Evidence codes: ISO sequence orthology; ISS sequence or structural similarity

Genes annotated directly (2):
- Opa1 (OPA1, mitochondrial dynamin like GTPase): ISO from OMIM; ISO from ClinVar PMID:11017079; ISO PMID:16513463; 9 more
- Wfs1 (wolframin ER transmembrane glycoprotein): ISO PMID:21538838

Disease: optic atrophy 1
An optic atrophy characterized by early childhood onset of visual impairment, temporal optic disc pallor, color vision deficits, and centrocecal scotoma of variable density that has material basis in heterozygous mutation in the OPA1 gene on chromosome 3q29.
Identifier: DOID:0111441
Synonyms: AUTOSOMAL DOMINANT OPTIC ATROPHY CLASSIC FORM; autosomal dominant optic atrophy Kjer type; dominant optic atrophies; Dominant Optic Atrophy; hereditary optic atrophy, autosomal dominant; hereditary optic atrophy, dominant
Parent terms: is a autosomal dominant disease; is a mitochondrial metabolism disease; is a Hereditary Optic Atrophies
